# Top 500 down genes for SARS-CoV-2 infection Day 7 in ferret right cranial lung from GSE160824

Organism: Homo sapiens
Source: Enrichr library COVID-19 Related Gene Sets 2021
Set type: gene sets from coronavirus studies: infection signatures, host interactors and screen hits
Resource: https://maayanlab.cloud/covid19/

Genes (421):
CA12, KIAA1328, FLNC, FNDC1, KMT2E, WNK3, KLHL14, KLF11, ZNF532, RAMP1, GPATCH8, BEND7, LEF1, ZNF671, PHEX, TPCN1, ZSCAN9, FOXP2, UBQLN2, SP1, EIF1, INSC, CHL1, C1QTNF7, DAAM1,
NPR2, GATA6, RNF157, PCDHB15, MTA3, ADAMTSL1, WNT2, FN1, ANKRD17, TP53, INO80, AMOTL1, ADARB1, EML5, STXBP1, CBLB, TPPP3, PSCA, SPECC1L, TIE1, MAST4, MCF2L, SPEN, MAP4, KMT2A,
CDC42EP1, P2RX5, MAP1A, AGER, GPHN, GSK3B, ADGRA2, SEC24B, PLXDC2, DLL4, ZFP36L1, PDGFRA, CDK14, ADAMTS17, CAPN5, HLF, FAF2, TSPAN18, NTRK3, AKAP6, SLC40A1, DGKG, PTPRK, KDM5B, ZBTB20,
EIF4EBP2, RPRD2, RNF148, CCDC171, LDB2, GPC4, DHX57, BACE1, FAT1, PRDM6, FRMD7, EIF1B, NCOA2, DAPK2, KANSL1, PLEKHG1, NDNF, SVEP1, PDZD2, PLD1, NPAT, FAM171A1, RBFOX2, BPTF, HMBOX1,
VWF, AOC3, AXL, CHN1, BCAS3, CHRM2, PCDH1, SV2C, ADAMTS9, SLIT3, LIMS2, FAM162B, TGFBR3, APLNR, NFIA, THRA, ADAMTS2, TBX4, RBBP5, ZC3H11A, DNM1, GREM2, FAM168A, FAT3, IL36R,
ADNP, NKD1, PCSK6, LAMA2, KDM6A, NALCN, HDAC11, GRIA4, SULT1E1, ABLIM3, BTRC, SORBS2, SETBP1, CNTFR, GLI3, ABI2, IGF1R, ENOX1, EPB41, ZCCHC14, KALRN, MAP2, PCM1, SETD7, TTC28,
ABI3BP, ACCS, CREB5, APOA1, SRGAP1, RAB3IL1, ANTXR1, LPP, KIF13B, RIN2, PTPRS, SMO, GABRA2, COL15A1, KAT6B, DUSP3, FLT1, ICE1, LIMCH1, ARHGEF9, LTBP4, SEMA6A, SLC25A39, RNF133, PDGFRB,
PKD1, BGN, AGAP1, DLC1, DGKH, ZRANB3, VCL, RYBP, MAOB, SIPA1L2, LRCH3, DGKI, AHNAK2, SLC1A4, NEU3, CACNA1D, DCHS2, LAMC1, MAPRE2, UBN2, DEPDC5, ENG, SACK1B, USHBP1, OBSL1,
QRFPR, DST, TCF7, FAIM2, TSPAN11, ZFP57, DENND2A, ZNF521, TNC, TIMP2, NAV1, TBX5, SH3D19, PCDH18, OLFML2A, FBXO32, ZC3H13, HELZ, NR3C2, KANK1, EIF4ENIF1, MEGF6, FBN1, PLEKHM3, MN1,
HMCN1, CDC42EP2, PAMR1, FRAS1, KCNMA1, ABCC8, NR2C1, JUP, ROR2, ZKSCAN8, PLXNC1, XPNPEP2, HIVEP2, PLEKHH2, PRELP, CXCL12, SLC7A2, STARD9, GPC6, ARHGAP42, STIM2, EPAS1, SMURF2, PHLDB2, PRICKLE2,
GPIHBP1, FGFR1, KL, TRIO, NIPBL, PGAP1, DROSHA, ST8SIA2, GLI2, CREB3L2, NID1, NR2F2, ANGPTL4, SPATA6, PDE3A, AREG, SPTB, SPTBN1, MTUS1, MYH10, IRS1, CATSPER2, THBS1, PAPLN, TMEM200A,
PLD5, USP54, F11R, EPG5, KLHL31, CNOT4, PARD3, SLIT2, NAV2, FOXJ3, STXBP4, IL17RD, KCNK5, MYOM1, NEBL, ARHGAP21, ARRB1, BCL6B, HIVEP1, ISYNA1, LRIG2, ACVR2B, WSCD1, TRAK2, KLF12,
ABHD4, USP51, MPP3, PCDH9, HEG1, CD34, HUWE1, CDON, SNED1, CLASP1, AKT3, NCKAP5, ASAP2, CCND2, TCF4, BRAF, FBXL7, MEGF10, ADCY9, FOXF2, ZNF8, THAP8, LHX6, SEMA3G, PIAS3,
PPM1E, GAB1, EFCC1, ZNF704, SESTD1, ZCCHC24, SOX7, APLP1, CACNA1E, GRB10, USP9X, LAMA4, PEAK1, TNS2, COL1A2, PLCE1, FGF1, DDR2, CACNA1H, CDC42BPA, RAPH1, CAMK1G, SPAG9, UTRN, PTPN14,
TNXB, ARHGEF17, EHBP1, ROBO2, PLCB1, HEMGN, SIMC1, FHL1, VEGFC, MFAP4, RAPGEF2, PARVA, MUSTN1, NUAK1, SALL2, CACNB2, FAT4, VTN, GUCY1A2, NRP1, SPTA1, TIMP3, CNR2, GPR158, DNAJC8,
PEG10, PTCH1, GPC3, KLF7, PALLD, PKNOX2, KCNJ3, PRTG, PCLO, BMF, SSPN, GDA, SPINK4, ROBO4, LAMB1, ARL4D, GALR1, RIMKLA, PCYT1B, ATP2B4, SGCD, DIXDC1, FGD6, ANGPTL2, DOCK4,
ZNF630, SLCO2A1, HUNK, NF1, NOTCH3, PSD3, MICAL3, ATXN2, DSP, SYNE2, ANKRD50, RAI14, ESAM, USP46, PLXNA2, RAMP2, TCAF1, MYO19, PTPRG, PLTP, TNFRSF19

Study: GSE160824
